GO term: type 2 mitophagy
Species: Homo sapiens
Database: Gene Ontology annotations
Description: The selective autophagy process in which a mitochondrion is degraded by macroautophagy in a process initiated by mitochondrial depolarization (mtDepo) followed by Parkin binding, and ubiquitination of outer membrane proteins, to remove potentially harm-inducing dysfunctional/damaged mitochondria.
Identifier: GO:0061734
Synonyms: Park2-mediated mitophagy in response to mitochondrial depolarization; parkin-mediated mitophagy in response to mitochondrial depolarization; PRKN-mediated mitophagy in response to mitochondrial depolarization
Parent terms: is a mitophagy
Aspect: biological process
Evidence codes: IDA direct assay; IEA electronic annotation; IGI genetic interaction; IMP mutant phenotype; ISS sequence or structural similarity

Genes annotated directly (5):
- HDAC6 (histone deacetylase 6): involved in, IGI with UniProtKB:Q9JK66, UniProtKB:Q9Z2V5 PMID:20457763
- MFN2 (mitofusin 2): involved in, ISS (occurs in cardiac muscle cell; occurs in heart); IEA
- OPTN (optineurin): involved in, IMP PMID:25294927
- PRKN (parkin RBR E3 ubiquitin protein ligase): involved in, IDA PMID:19029340
- TIMM23 (translocase of inner mitochondrial membrane 23): involved in, IMP PMID:37160114
